Organism: Mus musculus
Source: Enrichr library Mouse Gene Atlas
Set type: genes expressed above or below average in a tissue or tissue sample
Resource: http://biogps.org/downloads/

Genes (344):
3110080E11Rik, Sobp, 5330421F21Rik, Mpped1, Tppp, Itsn1, Unc13a, D930002L09Rik, Tmod2, Fezf2, Ciapin1, AI836737, C1ql3, Rgs7, Hs3st2, Ankrd34a, Cdh10, Ttc7b, BC068157, Galnt9, Nos1ap, Nrgn, Scn8a, Slitrk5, 6430598H11Rik,
Kcnt2, Vps37d, Lrrtm2, Silc1, Rasl10a, Tmem121b, Tmem132d, Mef2c, Adgrb2, Apbb1, Gpr26, Vip, LOC100503762, Etl4, Hivep2, Hs3st4, A330009N23Rik, Syt5, Fam81a, Enc1, Cyp46a1, Rapgef4, Dlk2, Synpo, AU020094,
Ptprd, Gabbr1, Kcnmb4, Syt17, Csmd1, Cacfd1, Dlgap1, AW555464, Nbea, Gfod1, Mark4, Tmem151b, BC024659, 2900009J20Rik, Fbll1, Osbpl1a, Susd4, 9130024F11Rik, Crtc1, B230208B08Rik, A830039N20Rik, A830018L16Rik, Sh3rf3, Ltk, Mark1,
Doc2a, Atl1, Septin3, Nrg3, Tmem14a, Prrt3, Dpf1, C130079B09Rik, Sv2b, LOC100503244, Sncb, Gabrb2, Lmo4, Cabp1, Spock1, Zdhhc8, Syt7, Arf3, Dact2, Kalrn, Cplx2, Celf4, Nlk, Ube2ql1, 1500004A13Rik,
Rgs6, Sipa1l1, Dlgap4, Mapk8, Spryd3, Fam124a, Irgq, Slc8a1, Atxn7l3, Rasgef1c, Prkar1b, Ptprn2, Slc6a17, Tmem191, Cck, Miat, Arhgap32, Prmt8, Cckbr, C030023E24Rik, A330102K18Rik, Sptbn2, Kcnk4, 9330121K16Rik, Lrfn1,
Bsn, Septin8, Mmp17, Brsk2, Tyro3, Adcy2, Camk1g, Pak1, Egr4, Nol4, Neurod6, Zdhhc22, Ppp2r2c, Shc3, Nsmf, LOC100038746, Camkk2, Kcnh1, Spire1, Arhgef4, Cnksr2, Ntrk2, Efna3, 2900046B09Rik, Stx1a,
Bcl7a, Ephx4, B3gat1, Rtn4r, Adgra1, C230057M02Rik, Slitrk1, Gfra2, Ncs1, Matk, Lrfn2, B230216N24Rik, Iqsec2, Rims1, Napb, Slc39a10, Daam1, Cbln2, Vxn, Mras, Acap3, Ephb6, Rph3a, Rimbp2, Rusc1,
Sebox, A230006K03Rik, Camk2a, Snd1, Ak5, Cntn4, Brsk1, Strbp, Creg2, Myo5a, Btbd10, Cnrip1, Fbxw7, Snap47, Nwd2, Lin7b, Tmem198, Tbr1, Cadm2, Tbc1d24, Slc1a2, Spred2, Spx, Meg3, 9630013A20Rik,
Syn2, Kcnc2, Slc35f1, Fmn2, Slc8a2, Ptprk, Shank2, Wnk2, Inka2, Grp, Large1, Apba2, Igsf21, Grm8, Necab1, Ntm, Kcna6, Trim37, Syt16, Dnm1, Fam131b, Lrrc4, Gm21953, Cort, Celsr2,
Prkce, Med14, Kcnv1, Kcnq1ot1, Prkcg, Svop, Tspan5, Hrk, Necab3, Ipcef1, Gabra3, Lingo1, Dclk1, Nav3, Pgm2l1, St6gal2, B230217O12Rik, Dact3, LOC100504350, Sprn, LOC100503649, Kifc2, R3hdm2, Olfm2, Opcml,
Drc4, Il1rap, Scai, Zfr, Cyfip2, Frrs1l, Mapk10, Syt1, Kcnj9, B4galnt4, Ttc9b, Hrh1, D430041D05Rik, Nrcam, Olfm1, Syp, Pip5k1c, Prrt1, Baalc, Nus1, Col19a1, Gabrg3, Hpcal4, Pak5, Khdrbs3,
Srcin1, Ttc3, Syn1, 2810049E08Rik, Cx3cl1, Kcnq2, Septin11, 8030425K09Rik, Clstn1, Grm3, Entrep2, Dnajc6, Ldb2, Gm12371, Slc25a22, Tmem44, Cux2, Dtx1, Kcnma1, Fbxo41, Slc60a1, Tamalin, Pclo, Brd3os, Chd5,
4930429B21Rik, Ubald1, Arpp21, Fam171a2, Zfp365, Sdk2, Wasf1, Vsnl1, Arnt2, Rtn4rl2, Rundc3a, Psd3, Syngr1, Kcnj6, Nptx2, Adgrl3, Lypd6, Rab33a, Prss12, Csmd2, Oxr1, Rasal1, Shisa4, Pacsin1, Gria3,
Sgtb, Ncald, Nell2, Ensa, Pcnx2, 4833412C15Rik, Adgrl1, Grik3, 9330199C07Rik, Cacnb1, Camk2n1, Ssbp2, 2900046F13Rik, Golga7b, Phyhip, Ccni, Neurod2, Htr5a, Wipf2

Gene list: cerebral cortex prefrontal
